Structure: mandibular lateral line
Species: Danio rerio
Database: Alliance of Genome Resources curated wild-type expression
Description: One of eight distinct lateral lines in the 4-day larva consisting of 2 neuromast.  One neuromast is positioned at the front edge of the jaw the second posteriorly on the mandible. A sensory system on the surface of the fish, consisting of small sensory patches (neuromasts) distributed in discrete lines over the body surface. The lateral line system is stimulated by local water displacements and vibrations, and detects propulsion of the fish through the water, as well as facilitating shoaling, prey capture, and predator and obstacle avoidance. (See Anatomical Atlas entry for lateral line by T. Whitfield.)
Identifier: ZFA:0000259
Synonyms: mandibular lateral lines; mandibular line
Parent terms: is a anatomical entity; is a lateral line; part of anterior lateral line
Child terms with annotated genes: mandibular lateral line neuromast (10)
Aspect: zebrafish anatomy

Genes expressed here (1):
- calb2b (calbindin 2b): (Larval:Protruding-mouth, RNA in situ) PMID:28396290

Further genes annotated to more specific terms (10):
- ndrg3b (ndrg family member 3b)
- hnrnpaba (heterogeneous nuclear ribonucleoprotein A/Ba)
- zfp36l1b (ZFP36 like 1 zinc finger CCCH-type b)
- gmds (GDP-mannose 4,6-dehydratase)
- stat3 (signal transducer and activator of transcription 3 (acute-phase response factor))
- hspa5 (heat shock protein family A (Hsp70) member 5)
- tmem184a (transmembrane protein 184a)
- pabpc1b (poly A binding protein, cytoplasmic 1 b)
- atp2b1a (ATPase plasma membrane Ca2+ transporting 1a)
- s100t (S100 calcium binding protein T)
